Organism: Homo sapiens
Source: Harmonizome dataset dbGAP Gene-Trait Associations
Set type: trait
Association: gene-trait associations curated from genetic association studies
Measurement: genetic association by data aggregation from genome-wide association and other genetic association studies

Genes (3):
- MDGA2 (MAM domain containing glycosylphosphatidylinositol anchor 2)
- NKAIN2 (sodium/potassium transporting ATPase interacting 2)
- RIPOR2 (RHO family interacting cell polarization regulator 2)

Set: Blood Viscosity
The internal resistance of the BLOOD to shear forces. The in vitro measure of whole blood viscosity is of limited clinical utility because it bears little relationship to the actual viscosity within the circulation, but an increase in the viscosity of circulating blood can contribute to morbidity in patients suffering from disorders such as SICKLE CELL ANEMIA andPOLYCYTHEMIA. (Experimental Factor Ontology, EFO_0004301)
